mitochondrial inner membrane fusion
Macaca mulatta, Gene Ontology annotations

The membrane organization process that joins two mitochondrial inner membranes to form a single membrane.

Identifier: GO:1990627
Synonyms: mitochondrion inner membrane fusion
Parent terms: is a inner mitochondrial membrane organization; part of mitochondrial fusion
Aspect: biological process
Evidence codes: IEA electronic annotation

Genes annotated directly (1):
- OPA1 (OPA1 mitochondrial dynamin like GTPase): involved in, IEA
